Compound: RECOMBINANT INTERFERON ALFA
Species: Homo sapiens
Database: DGIdb

Targets (6):
- CXCL8 (C-X-C motif chemokine ligand 8): NCI
- MYC (MYC proto-oncogene, bHLH transcription factor): NCI
- HNF4A (hepatocyte nuclear factor 4 alpha): NCI
- DNTT (DNA nucleotidylexotransferase): NCI
- EPO (erythropoietin): NCI
- RARA (retinoic acid receptor alpha): NCI
